KIAA1107
Homo sapiens, miEAA, miRTarBase mature

microRNAs (4):
hsa-miR-26b-5p, hsa-miR-5690, hsa-miR-7-1-3p, hsa-miR-7-2-3p
